microRNA set: NONMMUG005511
Species: Mus musculus
Database: miEAA, NPInter mature

microRNAs (18):
- mmu-miR-346-5p
- mmu-miR-151-3p
- mmu-miR-295-3p
- mmu-miR-665-3p
- mmu-miR-493-3p
- mmu-miR-96-5p
- mmu-miR-365-3p
- mmu-miR-340-5p
- mmu-miR-142a-3p
- mmu-miR-1962
- mmu-miR-760-3p
- mmu-miR-146b-5p
- mmu-miR-485-5p
- mmu-miR-6540-5p
- mmu-miR-182-5p
- mmu-miR-154-5p
- mmu-miR-146a-5p
- mmu-miR-7239-3p
